Organism: Homo sapiens
Source: MSigDB 2026.2.Hs, GO biological process

Members (62):
PSMB9, TMEM131L, LAG3, PSMB3, MIR21, ANXA1, IRF1, PSMB1, STAT5A, BMP4, ID2, ASCL2, PSMA6, SOCS1, IFNA2, HMGB1, IFNL1, IHH, PSMA4, PSMA2, PSMB2, CR1, RUNX1, INHA, PSMA5,
RUNX3, SFRP1, SLC4A2, PSMA7, MIR30B, LILRB4, INHBA, MDK, RC3H2, LGALS1, FOXJ1, TNFSF4, LOXL3, CDKN2A, PSMA3, PSMA1, RC3H1, PTPN2, SMAD7, CBFB, PSMB4, JAK3, RAG2, FOXP3, ZBTB7B,
TNFSF18, CTLA4, ZC3H8, PSMB8, IFNB1, SOCS5, CD69, ZC3H12A, TBX21, PSMB10, IL2, GLI3

Gene list: GOBP_NEGATIVE_REGULATION_OF_LYMPHOCYTE_DIFFERENTIATION
negative regulation of lymphocyte differentiation
Exact source: GO:0045620
